microtubule anchoring
Aspergillus nidulans FGSC A4, Gene Ontology annotations

Any process in which a microtubule is maintained in a specific location in a cell.

Identifier: GO:0034453
Parent terms: is a microtubule cytoskeleton organization
Child terms with annotated genes: microtubule anchoring at microtubule organizing center (2)
Aspect: biological process
Evidence codes: IBA biological aspect of ancestor

Genes annotated directly (1):
- bcp1: involved in, IBA

Further genes annotated to more specific terms (2):
ANIA_05873, klpA
